Organism: Homo sapiens
Source: miEAA, miRTarBase mature

microRNAs (28):
hsa-miR-486-3p, hsa-miR-6754-5p, hsa-miR-6721-5p, hsa-miR-5090, hsa-miR-1321, hsa-miR-1237-5p, hsa-miR-1207-5p, hsa-miR-7106-5p, hsa-miR-6775-5p, hsa-miR-4688, hsa-miR-423-5p, hsa-miR-4270, hsa-miR-6805-5p, hsa-miR-4649-5p, hsa-miR-4763-3p, hsa-miR-744-5p, hsa-miR-766-5p, hsa-miR-4488, hsa-miR-6743-5p, hsa-miR-6729-5p, hsa-miR-4441, hsa-miR-4756-5p, hsa-miR-570-3p, hsa-miR-4697-5p, hsa-miR-3184-5p,
hsa-miR-4739, hsa-miR-3148, hsa-miR-2277-5p

microRNA set: PAX2
